EPI-1622-1 (NCK1)
Homo sapiens, Harmonizome dataset NURSA Protein Complexes

Set type: protein complex
Association: protein-protein complex associations by identification of protein in complex recovered using IP-MS
Measurement: protein complex by immuno-precipitation followed by mass spectrometry

Genes (115):
ACTG1, ACTL6A, ASAP2, ASB2, ATXN10, CAPN9, CLCF1, COG8, DCD, DDB1, DDX39A, DDX5, DMD, DSG1, DSP, EEF1A1, EIF4A1, ENPP2, EPRS1, ERGIC2, FAT1, FCHSD2, FRMPD3, GAPDH, GEMIN4,
GSTT1, GTF2I, H1-3, H2BC10, H2BW1, HDAC1, HNRNPK, HNRNPU, HPS1, HSP90AB1, HSP90B1, HSPA1A, HSPA1L, HSPA5, HSPA8, HSPB1, IRGC, JUP, KDM8, KIAA1586, KLC2, LCN1, LMNA, LRBA, LRRK2,
LYZ, MAD1L1, MAP7D2, MATR3, MDC1, METTL3, MGA, MLX, MROH6, MSI2, MYH10, MYH14, MYH9, MYL6, NCK1, NDRG1, OR9G9, P4HA1, P4HB, PARD6G, PCBP1, PCDHGB1, PCMT1, PHKG2, PKP1,
PLA2G4B, PPP5C, PRAMEF22, PRDX2, PRPF19, PRR5L, PTBP1, PUM1, RBBP4, RPL11, RPL7, RPLP0, RPLP2, RUVBL2, SF3B6, SLC25A4, SMG1, SNED1, SNRPD3, SNX25, STARD8, STARD9, SYNE2, TEX9, TRIP13,
TRPM8, TSHZ1, TUBA1C, TUBA8, TUBB, TUBB4B, UBQLN1, UBR7, UNC45A, WASF1, WASL, WIPF2, YY2, ZEB1, ZNF804A
